Sleep Bruxism
Rattus norvegicus, Rat Genome Database disease ontology annotations

A sleep disorder characterized by grinding and clenching of the teeth and forceful lateral or protrusive jaw movements. Sleep bruxism may be associated with TOOTH INJURIES; TEMPOROMANDIBULAR JOINT DISORDERS; sleep disturbances; and other conditions.

Identifier: DOID:9004744
Synonyms: Adult Sleep Bruxism; Adult Sleep Bruxisms; Childhood Sleep Bruxism; Childhood Sleep Bruxisms; Nocturnal Bruxism; Nocturnal Bruxisms
Parent terms: is a bruxism; is a Parasomnias
Evidence codes: ISO sequence orthology

Genes annotated directly (1):
- Htr2a (5-hydroxytryptamine receptor 2A): susceptibility, ISO PMID:22545912
